Organism: Homo sapiens
Source: Human Phenotype Ontology gene annotations

Genes with this phenotype in their diseases (1):
- NGLY1 (N-glycanase 1): Alacrimia-choreoathetosis-liver dysfunction syndrome (ORPHA:404454, occasional)

Further genes annotated to more specific terms (7):
TRPS1 ERCC8 SRCAP TONSL GJA1 EIF2AK3 ERCC6

Phenotype: Sclerosis of finger phalanx
An elevation in bone density in one or more phalanges of the fingers. Sclerosis is normally detected on a radiograph as an area of increased opacity.
Identifier: HP:0100899
Synonyms: Increased bone density in the finger bone; Sclerosis of the phalanges of the hand
Parent terms: is a Sclerosis of hand bone; is a Abnormal finger phalanx morphology
Child terms with annotated genes: Patchy sclerosis of finger phalanx (1); Ivory epiphyses of the phalanges of the hand (6); Sclerosis of distal phalanx of finger (2)
